Compound: Indatraline hydrochloride
Species: Homo sapiens
Database: DSigDB
Evidence: PubChem bioassay activity

Targets (12):
- SLC6A3 (solute carrier family 6 member 3)
- UBE2N (ubiquitin conjugating enzyme E2 N)
- DLD (dihydrolipoamide dehydrogenase)
- DRD1 (dopamine receptor D1)
- OXTR (oxytocin receptor)
- MDM4 (MDM4 regulator of p53)
- MDM2 (MDM2 proto-oncogene)
- NPBWR1 (neuropeptides B and W receptor 1)
- EIF4G1 (eukaryotic translation initiation factor 4 gamma 1)
- AHR (aryl hydrocarbon receptor): AhR Potency (uM) 26.6032 uM; Potency 29.8493 uM
- TDP1 (tyrosyl-DNA phosphodiesterase 1): Potency 11.8856 uM; Potency 23.715 uM
- MAP4K2 (mitogen-activated protein kinase kinase kinase kinase 2)
